Organism: Xenopus laevis
Source: Xenbase phenotype annotations

Genes whose perturbation gives this phenotype (4):
- gpr4l.2.S (G protein-coupled receptor 4 like gene 2 S homeolog): morpholino injection PMID:26244992
- gpr4l.L (G protein-coupled receptor 4 like gene 1 L homeolog): morpholino injection PMID:26244992
- rhoa.L (ras homolog family member A L homeolog): mRNA injection PMID:26244992
- rhoa.S (ras homolog family member A S homeolog): mRNA injection PMID:26244992

Phenotype: abnormally decreased number of filamentous actin in the blastocoel roof
The presence of a reduced number of filamentous actin in the blastocoel roof.
Identifier: XPO:0103646
Synonyms: Reduced number of filamentous actin in the blastocoel roof
